# COPS5

Organism: Homo sapiens
Source: miEAA, miRTarBase mature

microRNAs (3):
hsa-miR-10b-5p, hsa-miR-16-5p, hsa-miR-24-3p
